MSpaapap
Caenorhabditis elegans, WormBase anatomy annotations

embryonic cell

Identifier: WBbt:0006474
Parent terms: is a embryonic cell

Genes expressed here (4):
- egl-18 (Putative transcription factor egl-18): WBPaper00004833
- elt-6 (Transcription factor elt-6): WBPaper00004833
- myrf-2 (Myelin regulatory factor homolog 2, N-terminal): WBPaper00040986
- R144.3 (C2H2-type domain-containing protein): WBPaper00040986
